Golgi apparatus
Candida albicans SC5314, Gene Ontology annotations

A membrane-bound cytoplasmic organelle of the endomembrane system that further processes the core oligosaccharides (e.g. N-glycans) added to proteins in the endoplasmic reticulum and packages them into membrane-bound vesicles. The Golgi apparatus operates at the intersection of the secretory, lysosomal, and endocytic pathways.

Identifier: GO:0005794
Synonyms: Golgi complex
Parent terms: is a intracellular membrane-bounded organelle; part of cytoplasm; part of endomembrane system
Child terms with annotated genes: Golgi membrane (52); GARP complex (3); Golgi lumen (1); cis-Golgi network (7); COG complex (4); COPI vesicle coat (7); clathrin coat of trans-Golgi network vesicle (7); exomer complex (3); Ric1-Rgp1 guanyl-nucleotide exchange factor complex (2); inositol phosphoceramide synthase complex (3); Golgi apparatus subcompartment (45); TRAPPII protein complex (3); TRAPPIII protein complex (1)
Aspect: cellular component
Evidence codes: IBA biological aspect of ancestor; IDA direct assay; IEA electronic annotation; ISS sequence or structural similarity

Genes annotated directly (10):
- SEC14 (phosphatidylinositol/phosphatidylcholine transfer protein): located in, ISS PMID:9387231
- PMR1 (Ca(2+)/Mn(2+)-transporting P-type ATPase): located in, IDA PMID:29954393; ISS PMID:15843378
- CCC2 (Cu(2+)-transporting P-type ATPase): located in, IDA PMID:12067343
- STV1 (Stv1p): located in, IDA PMID:23884420
- ARF1 (Arf1p): located in, IDA PMID:29603662
- GDT1 (putative ribosome biosynthesis protein): located in, IDA PMID:29954393 | is active in, IBA
- OCH1 (Och1p): located in, IDA PMID:16855023; IEA
- VRG4 (GDP-mannose transporter): located in, IDA PMID:11741841; IDA PMID:16855023
- GYP1 (Gyp1p): located in, IDA PMID:25326521 | is active in, IBA
- GDA1 (guanosine diphosphatase): located in, IDA PMID:16855023 | is active in, IBA

Genes annotated directly: located in, IEA (16):
- SLY41 (Sly41p)
- OPT1 (oligopeptide transporter)
- MNN9 (mannosyltransferase complex subunit)
- CLC1 (Clc1p)
- GSC1 (1,3-beta-glucan synthase)
- APL2 (Apl2p)
- APM1 (Apm1p)
- APL4 (Apl4p)
- CAALFM_C703800WA (protein retreival receptor)
- KEX2 (kexin)
- MNN11 (alpha-1,6-mannosyltransferase)
- GEA2 (Arf family guanine nucleotide exchange factor)
- RGD1 (Rgd1p)
- MNN10 (alpha-1,6-mannosyltransferase)
- CAALFM_CR05310WA (uncharacterized protein)
- ANP1 (Anp1p)

Genes annotated directly: located in, IEA | is active in, IBA (4):
- CAALFM_C102510WA (uncharacterized protein)
- CAALFM_C103920CA (palmitoyltransferase)
- CAALFM_C406230CA (apyrase)
- VTI1 (v-SNARE protein)

Genes annotated directly: is active in, IBA (53):
ARL1, ARL3, CAALFM_C102410CA, CAALFM_C103690WA, CAALFM_C105120WA, CAALFM_C106480CA, CAALFM_C112530CA, CAALFM_C112920CA, CAALFM_C201340WA, CAALFM_C205290CA, CAALFM_C205800CA, CAALFM_C304260WA, CAALFM_C304360WA, CAALFM_C306990WA, CAALFM_C307740WA, CAALFM_C406770WA, CAALFM_C501440CA, CAALFM_C604370WA, CAALFM_C701480WA, CAALFM_CR00870CA, CAALFM_CR01080WA, CAALFM_CR03260WA, CAALFM_CR06520CA, CDC50, EMP24,
ENV7, ERP5, ERV25, GEF2, KTR2, KTR4, LEM3, MNN1, MNN12, MNN13, MNN14, MNN15, MNN2, MNN21, MNN22, MNN23, MNN24, MNN26, MNT1, MNT2, MNT3, MNT4, PEP1, PIS1, SYS3,
YKT6, YPT31, YPT53

Further genes annotated to more specific terms (86):
- CAALFM_CR10290CA (uncharacterized protein)
- SYS1 (Sys1p)
- GGA2 (phosphatidylinositol 4-phosphate-binding protein)
- CHS6 (Chs6p)
- CAALFM_C114200WA (uncharacterized protein)
- CAALFM_C205050CA (glucose N-acetyltransferase)
- CAALFM_C602640CA (uncharacterized protein)
- CAALFM_C602940CA (uncharacterized protein)
- CAALFM_C206620WA (Golgi transport complex subunit)
- SEC18 (AAA family ATPase)
- DNF3
- CAALFM_C502320CA (uncharacterized protein)
- HUT1 (Hut1p)
- CAALFM_C702310CA (uncharacterized protein)
- NEO1
- VPS54
- APL1
- CHC1 (clathrin heavy chain)
- CAALFM_C111600WA (uncharacterized protein)
- KEX1
- CAALFM_C501560CA (glutathione-disulfide reductase)
- USO1 (Uso1p)
- DOP1
- CAALFM_C105320CA (uncharacterized protein)
- ERV46 (Erv46p)
- CAALFM_C503460CA (uncharacterized protein)
- CAALFM_C210470CA (uncharacterized protein)
- CAALFM_C200490WA (uncharacterized protein)
- VAN1 (Van1p)
- CAALFM_C405790WA (transport protein particle complex II subunit)
- BUD7 (exomer complex subunit)
- CAALFM_C104340CA (uncharacterized protein)
- CAALFM_C205850CA (Golgi transport complex subunit)
- SEC21 (coatomer subunit gamma)
- RIC1 (Ric1p)
- CAALFM_C403560WA (uncharacterized protein)
- CAALFM_C406810CA (syntaxin-binding protein)
- CAALFM_C103050WA (uncharacterized protein)
- AUR1 (inositol phosphorylceramide synthase)
- FUR4 (uracil permease)
- HOC1 (alpha-1,6-mannosyltransferase)
- FLC2 (flavin adenine dinucleotide transporter)
- CAALFM_C504860CA (uncharacterized protein)
- CAALFM_C402460WA (uncharacterized protein)
- TIP1 (transporter)
- CAALFM_C407240WA (uncharacterized protein)
- CAALFM_C600430CA (uncharacterized protein)
- SEC27 (coatomer subunit beta')
- DRS2
- CAALFM_C108730WA (Golgi transport complex subunit)
- BOI2 (Boi2p)
- CAALFM_C703480WA (Arf family guanine nucleotide exchange factor)
- CAALFM_C301720CA (coatomer subunit alpha)
- CAALFM_C110960WA (uncharacterized protein)
- CAALFM_C100660CA (t-SNARE syntaxin)
- CAALFM_CR05700CA (protein transporter YIF1)
- CAALFM_C500080CA (coatomer subunit epsilon)
- VPS52 (Vps52p)
- CAALFM_C701740CA (uncharacterized protein)
- CAALFM_C109950CA (uncharacterized protein)
- CAALFM_C105980WA (1-phosphatidylinositol 4-kinase)
- CAALFM_C603300CA (uncharacterized protein)
- TRS33 (Trs33p)
- CAALFM_C304780CA (uncharacterized protein)
- YEA4 (Yea4p)
- CHS5 (Chs5p)
- SEC34 (Golgi transport complex subunit)
- ERD1 (Erd1p)
- CAALFM_C202870WA (TRAPP complex core subunit)
- IPT1 (inositolphosphotransferase)
- VPS53 (Vps53p)
- RET2 (coatomer subunit delta)
- CAALFM_C202000WA (uncharacterized protein)
- CAALFM_C202800WA (uncharacterized protein)
- SEC26 (coatomer subunit beta)
- CAALFM_CR10390WA (TRAPP subunit)
- SEC22 (SNAP receptor)
- EMP46 (Emp46p)
- DAL4 (allantoin permease)
- CAALFM_C307350WA (uncharacterized protein)
- CAALFM_C406440CA (uncharacterized protein)
- TVP18 (Tvp18p)
- SEC7 (Arf family guanine nucleotide exchange factor)
- CAALFM_CR03600CA (coatomer subunit zeta)
- CAALFM_C207810WA (uncharacterized protein)
- CAALFM_C203340WA (uncharacterized protein)
